Type A2 brachydactyly
Homo sapiens, Human Phenotype Ontology gene annotations

Identifier: HP:0009372
Synonyms: Short index fingers and second toes
Parent terms: is a Type A brachydactyly

Genes with this phenotype in their diseases (3):
- BMP2 (bone morphogenetic protein 2): brachydactyly type A2 (OMIM:112600); Brachydactyly type A2 (ORPHA:93396, very frequent)
- BMPR1B (bone morphogenetic protein receptor type 1B): brachydactyly type A2 (OMIM:112600); Brachydactyly type A2 (ORPHA:93396, very frequent)
- GDF5 (growth differentiation factor 5): brachydactyly type A2 (OMIM:112600); Brachydactyly type A2 (ORPHA:93396, very frequent)
